Organism: Mus musculus
Source: MSigDB 2026.2.Mm, Mammalian Phenotype Ontology

Members (113):
- 2310011J03Rik (RIKEN cDNA 2310011J03 gene)
- Actr8 (ARP8 actin-related protein 8)
- Acvr1 (activin A receptor, type 1)
- Acvr1b (activin A receptor, type 1B)
- Amn (amnionless)
- Ap2s1 (adaptor-related protein complex 2, sigma 1 subunit)
- B4gat1 (beta-1,4-glucuronyltransferase 1)
- Bcs1l (BCS1 homolog, ubiquinol-cytochrome c reductase complex chaperone)
- Bmp4 (bone morphogenetic protein 4)
- Bmpr1a (bone morphogenetic protein receptor, type 1A)
- Bmpr2 (bone morphogenetic protein receptor type 2)
- Borcs6 (BLOC-1 related complex subunit 6)
- Bptf (bromodomain PHD finger transcription factor)
- Brca1 (breast cancer 1, early onset)
- Ccdc59 (coiled-coil domain containing 59)
- Ccdc93 (coiled-coil domain containing 93)
- Cenpo (centromere protein O)
- Chd8 (chromodomain helicase DNA binding protein 8)
- Clpx (caseinolytic mitochondrial matrix peptidase chaperone subunit)
- Cripto (cripto, EGF-CFC family member)
- Ddx59 (DEAD box helicase 59)
- Ddx6 (DEAD-box helicase 6)
- Dhx9 (DExH-box helicase 9)
- Dolk (dolichol kinase)
- Dpy30 (dpy-30, histone methyltransferase complex regulatory subunit)
- Drap1 (DR1 associated protein 1)
- Efl1 (elongation factor like GTPase 1)
- Eipr1 (EARP complex and GARP complex interacting protein 1)
- Elof1 (ELF1 homolog, elongation factor 1)
- Exosc1 (exosome component 1)
- Ext1 (exostosin glycosyltransferase 1)
- Ext2 (exostosin glycosyltransferase 2)
- Fastkd5 (FAST kinase domains 5)
- Fgfr1 (fibroblast growth factor receptor 1)
- Foxa2 (forkhead box A2)
- Foxd3 (forkhead box D3)
- Gdf3 (growth differentiation factor 3)
- Glrx3 (glutaredoxin 3)
- Hars2 (histidyl-tRNA synthetase 2)
- Hlcs (holocarboxylase synthetase (biotin- [propriony-Coenzyme A-carboxylase (ATP-hydrolysing)] ligase))
- Hnf4a (hepatic nuclear factor 4, alpha)
- Hsp90b1 (heat shock protein 90, beta (Grp94), member 1)
- Ipo11 (importin 11)
- Isca1 (iron-sulfur cluster assembly 1)
- Ldb1 (LIM domain binding 1)
- Lhx1 (LIM homeobox protein 1)
- Macf1 (microtubule-actin crosslinking factor 1)
- Mars2 (methionine-tRNA synthetase 2 (mitochondrial))
- Mesd (mesoderm development LRP chaperone)
- Mesp1 (mesoderm posterior 1)
- Mesp2 (mesoderm posterior 2)
- Mob4 (MOB family member 4, phocein)
- Mrpl22 (mitochondrial ribosomal protein L22)
- Mrpl3 (mitochondrial ribosomal protein L3)
- Mrpl41 (mitochondrial ribosomal protein L41)
- Mrpl44 (mitochondrial ribosomal protein L44)
- Mrps18c (mitochondrial ribosomal protein S18C)
- Mrps22 (mitochondrial ribosomal protein S22)
- Mrps25 (mitochondrial ribosomal protein S25)
- Mtpap (mitochondrial poly(A) polymerase)
- Mtx2 (metaxin 2)
- Myl1 (myosin, light polypeptide 1)
- N6amt1
- Nars2 (asparaginyl-tRNA synthetase 2 (mitochondrial)(putative))
- Nckap1 (NCK-associated protein 1)
- Ndufa11 (NADH:ubiquinone oxidoreductase subunit A11)
- Ndufa9 (NADH:ubiquinone oxidoreductase subunit A9)
- Ndufs8 (NADH:ubiquinone oxidoreductase core subunit S8)
- Nfe2l1 (nuclear factor, erythroid derived 2,-like 1)
- Nodal (nodal growth differentiation factor)
- Nup54 (nucleoporin 54)
- Otx2 (orthodenticle homeobox 2)
- Pik3c3 (phosphatidylinositol 3-kinase catalytic subunit type 3)
- Pkm (pyruvate kinase, muscle)
- Pknox1 (Pbx/knotted 1 homeobox)
- Pnn (pinin)
- Prickle1 (prickle planar cell polarity protein 1)
- Rab10 (RAB10, member RAS oncogene family)
- Rab11a (RAB11A, member RAS oncogene family)
- Rac1 (Rac family small GTPase 1)
- Ramac (RNA guanine-7 methyltransferase activating subunit)
- Rps27 (ribosomal protein S27)
- Rps6ka6 (ribosomal protein S6 kinase A6)
- Sdhaf2 (succinate dehydrogenase complex assembly factor 2)
- Sepsecs (Sep (O-phosphoserine) tRNA:Sec (selenocysteine) tRNA synthase)
- Ska2 (spindle and kinetochore associated complex subunit 2)
- Smad2 (SMAD family member 2)
- Smad4 (SMAD family member 4)
- Snrnp40 (small nuclear ribonucleoprotein 40 (U5))
- Sptssa (serine palmitoyltransferase, small subunit A)
- Srf (serum response factor)
- T (brachyury, T-box transcription factor T)
- Taf13 (TATA-box binding protein associated factor 13)
- Tcf7l1 (transcription factor 7 like 1 (T cell specific, HMG box))
- Tfap2c (transcription factor AP-2, gamma)
- Timm22 (translocase of inner mitochondrial membrane 22)
- Tlx2 (T cell leukemia, homeobox 2)
- Tomm70a (translocase of outer mitochondrial membrane 70A)
- Tpk1 (thiamine pyrophosphokinase)
- Tpt1 (tumor protein, translationally-controlled 1)
- Trim33 (tripartite motif-containing 33)
- Trim59 (tripartite motif-containing 59)
- Tsg101 (tumor susceptibility gene 101)
- Txnrd1 (thioredoxin reductase 1)
- Ubiad1 (UbiA prenyltransferase domain containing 1)
- Uqcr10 (ubiquinol-cytochrome c reductase, complex III subunit X)
- Usp39 (ubiquitin specific peptidase 39)
- Washc4 (WASH complex subunit 4)
- Wdr25 (WD repeat domain 25)
- Wls (wntless WNT ligand secretion mediator)
- Wnt3 (WNT family member 3)
- Wnt5a (WNT family member 5A)
- Ylpm1 (YLP motif containing 1)

Gene set: MP_ABNORMAL_PRIMITIVE_STREAK_FORMATION
anomaly in the establishment of the midline ridge of embryonic epiblast that later develops into mesoderm and endoderm
Exact source: MP:0002230
